# BATF3 (basic leucine zipper ATF-like transcription factor 3)

Organism: Homo sapiens
Source: DoRothEA, low-confidence levels D and E
Confidence scale: A (highest, curated) to E (lowest, predicted from motifs or co-expression)

Confidence E, positive mode of regulation (1266):
E2F4, SLC4A8, FKBP10, PHF8, RAB5IF, DQX1, RIN1, THBS1, NFKBIZ, CH25H, HRH1, DLG4, RNF24, MT1A, BMP1, CCNI, NXF3, ZNF709, TGFB3, SPDYA, ACSL5, BCAR1, NOX4, PCSK1, ETV7,
LAPTM4B, SLC50A1, SNX5, RNF141, RAB27A, MCAM, PPARD, CPLANE2, TM4SF1, EEF2, SBNO1, DBT, CALHM4, NET1, EBAG9, NUDT18, LRRTM3, GOLGB1, SPRY4, OSMR, NMNAT3, PPP2R1B, POSTN, LCE2D, TMEM237,
ARG2, PITPNB, LAP3, RAB15, SERPINB9, CCDC136, ENPP2, SRGN, PDLIM3, TIMP1, GEM, COTL1, EFHD2, GREM1, PIN1, SERPINE2, SOCS3, IER5L, MYT1, CNTNAP1, AHCYL1, POU2AF3, STIM1, SRM, C11orf96,
COX7B, H3C11, KAZN, RFTN1, ERG, NFIB, SGSM2, HELB, DLEC1, VPS37B, FCGR3B, B3GAT3, CD44, MYO1G, UBASH3B, RBKS, COX11, CD7, METTL9, TRIM23, ABTB1, MID1, LILRB1, GPR84, TLK1,
ZNF426, BBS9, MITF, DUSP1, PAN3, RASSF1, TNFSF12-TNFSF13, NKRF, METTL4, LRRTM2, EXOSC9, KIF26B, FAM193A, SPRED3, SLC38A9, FNDC4, CASP4, PLEKHO2, RANBP6, FERMT3, OTC, IDI1, KLF16, ITGA5, CUL4B,
CLIC5, SYNPO, RNF166, SLC12A7, FCHO1, IFITM3, FLOT2, SLC12A6, DRAM1, GLIS3, ALS2, ZC2HC1B, BICRAL, OR2F2, ADCY3, COLGALT1, MC1R, TNFRSF1B, TNFAIP1, ERI1, MEDAG, SCGB1D4, VPS13D, PSMD3, IL1R1,
UBA6, IKBIP, PXMP4, GDI1, OGFRL1, SBNO2, STMN1, POLDIP3, DDX39A, TFDP2, GTF2F1, PHLPP1, FAM174A, E2F3, RNF111, R3HDM4, TRPV2, POP5, PNLIPRP3, PNMA3, KCNJ16, JAK3, TRIM16L, CLEC4G, ZNF121,
PML, PEPD, GPR65, A2ML1, UBE4B, SIGLECL1, IL18RAP, NF1, IRF1, MICALL2, SLC11A1, UPP1, BUB3, P2RY6, ARHGAP29, SH2B2, ALDH1A3, PFDN6, LTBR, NAA50, TAGLN2, NOP16, SYTL3, PREX2, HCFC1,
FSCN1, IRF7, PARP9, NOD1, ZBTB43, SCARF2, FAT1, DOC2B, SIRT1, FCER1A, ADAM28, CDKN3, TTYH3, VAV2, GNL3, FTSJ1, PTPRR, SLC39A1, BCL2A1, INSYN2A, SHROOM4, TNFAIP6, ASGR1, TUBB6, ZNF224,
TGIF1, MLKL, UGT2B7, AFDN, ETV6, SGCZ, OTX2, RNF148, SAT1, HDC, MIA3, FHIP2B, TNIP2, ZNF268, SLC16A3, STK38L, SLC25A22, KCNJ15, RALGDS, CENPC, ICAM1, RHOJ, CHD7, PFKP, TTN,
S1PR3, INSL3, PTPRE, CDC42EP5, CD1D, MYO3B, RPUSD3, PTPN2, ITPRID2, PINX1, HIPK1, CRTAM, LIMD2, CHRM2, ALPK1, TXLNA, NETO2, MCUB, TFEB, CPNE5, PLAAT4, PLAC9, RFC1, STX11, SERPINE1,
PROCR, TACC2, VAMP5, LCE2C, KICS2, USP33, IGFBP4, IL4I1, EIF4A1, FRYL, RUBCNL, STAB1, PLEKHG2, LOXL2, ZNG1E, PITPNM2, PIEZO1, LOXL3, ABHD18, LDHB, GRAMD1A, MYD88, SAMD4A, PITPNM1, TSR1,
TKTL2, STING1, IVL, ZC3H4, ITGB1, ENG, ATP9B, IRAK3, S100A11, RIIAD1, BYSL, RPS14, TRDMT1, HDAC4, CDKN2B, GNB5, LGALS8, CMIP, ANGPTL2, MCTP1, CST7, C1RL, JAKMIP3, ZNF10, ATP11C,
TBC1D3H, DUSP22, YTHDC2, NFKB2, RPP14, CDH2, NKD2, SLC17A9, UGCG, SCO2, CD209, ABL2, NLRC5, CDK5RAP2, MED23, RTKN2, IL24, CTNND2, DAB2IP, GPR176, GSTK1, CBLN2, RAMP3, SLC5A6, ZFYVE27,
IL15RA, FCGR2A, PCYOX1, DDHD1, ADIPOQ, CRIP2, FAM110D, LILRA6, CCL3, TIPE1, CCDC14, MAP3K13, TAS2R8, GFPT2, PGLYRP3, SLC25A28, TMEM255B, DISC1, NBPF20, ZNF76, TBC1D3L, TCEA2, DPP8, STAT3, SLC25A25,
SNAI1, MAGEC2, IFNAR2, ARAP3, THBS2, NR1D1, PVR, TNPO3, KIT, ARTN, TRPM1, MKRN2OS, SND1, EEIG1, NABP1, ALDH7A1, BIRC2, MAP3K8, EHBP1L1, RELT, PXDC1, KIAA1671, IL3RA, DNAAF4, SPNS2,
RAB13, DNAH17, NPR3, CARD19, FBXO5, BLK, LRRC32, STC1, DUSP6, SLC39A8, SOX7, CSF2RB, NAT9, RUNX1, IFT122, CHMP1B, FGF9, SPATA45, MVK, LRBA, EML3, ERGIC1, AQP3, GLRX, HIVEP3,
KIAA1217, TMEM59L, MTERF2, TGFBI, CD300E, SLC20A1, NNMT, FAM76B, NXT1, FAM20C, MSC, ADM5, TNFRSF4, STK16, ECSCR, OSM, CIART, TRIM16, DBNDD2, CDKN2A, ZNF610, FIRRM, LPCAT1, MKRN1, HLA-A,
ADAM12, RAB12, DENND4B, KCNK15, APOL4, ABCF2, CCDC86, RNF182, METTL1, TRPM7, PDCD5, NAV1, ADGRE5, SNX11, ANGPTL7, NXPE1, BCL6, KIDINS220, ZMAT1, SLC19A3, TGFB1, TEAD2, CDC42EP1, STEAP4, BCKDK,
NXPE2, DUX4, PPRC1, NCEH1, PTMA, ZMYND8, CASP1, ZMIZ2, UBL7, ACADM, NAA10, RNF6, ZNG1F, UMPS, H2AC16, SLC25A19, ZSCAN22, TCAIM, WHR1, SLC25A37, HPS5, LGALS14, OR1J1, SPOP, PKD2,
MAP3K6, CYBC1, AGPAT4, PRMT2IP, PSG6, MAP7D1, CLTB, VASP, ANO2, PRRX2, ATG5, RAD23A, IFI16, USHBP1, MMP19, FKBP11, SERTM1, IL4R, TNF, FXYD5, FPR3, RASA3, LYRM2, TRIM47, CLPTM1L,
FAM219A, SLC4A7, QSOX2, DNAJC27, CMTM7, PIK3CG, NDC80, HMGCS1, ADAMTS9, ACAD9, FAAP20, BCL3, DNAJC16, WWC2, CD93, MARCHF1, NOP2, MARCHF3, IL6, TENT5D, PLEKHG7, SLC9B2, LILRB3, DEGS2, RAB3C,
CCL2, APOL2, TRIQK, FAM20A, ARFRP1, TRGC1, CHRM4, IRF2BPL, MOXD1, ADGRG3, LGALS9, GDA, TSHZ3, ZNF547, CTSL, SPRED2, DCAF8L1, PCDHB7, RCC2, CCDC124, WARS1, CFAP96, KLC1, POLR2H, CALCA,
TMEM245, OGG1, PIP4K2A, TUBGCP2, IFNGR2, HLA-E, TXNL1, BACE2, DPH3, SLC12A1, GSDMD, GPR85, CEP126, ETS1, NOP56, DDAH2, DSE, BTBD8, SCARF1, PARVA, TMEM9, ARPC1B, CCL4L2, CHGB, STX4,
ATAD3B, ZBTB20, FGR, HAVCR1, RP9, TM9SF4, SPRED1, KIF5C, FCGR1A, CCDC169-SOHLH2, HAUS5, OR2T6, RHEBL1, ITGAX, ITSN1, ADCY5, FGD2, CDC7, ANXA10, TMT1A, CCR7, ANK3, MTHFD1L, DGLUCY, TSPAN18,
WDR19, IPO5, PGM2L1, GCKR, TMEM132B, PLSCR1, PLEKHA4, RCN3, KCTD10, ETHE1, ADAMTS12, KIF7, ZPBP2, ANKRD6, PPIP5K2, PLCB4, VPS16, UMODL1, PAK1IP1, CYTH4, PRR27, NLGN2, MAD2L2, DBN1, PRRG4,
MFHAS1, PPP2R2D, TNFRSF1A, ADA, LILRB4, ABI3, HIC1, CTSC, VCAM1, SMIM35, PTPRS, SLC17A4, PGS1, PSG11, CTNNA1, MIIP, CHI3L2, ACOX3, SPHK1, RCAN1, PLEKHG1, CPEB4, FKBP1A, ZC3H11B, POLE4,
LTN1, PPM1A, SUB1, CXCL2, RPS29, IKZF1, NCF4, AOPEP, ETS2, LETM2, MAGED1, IKZF2, CCL11, CFB, MMUT, C4BPB, BMAL2, ADGRG1, PLCL2, SSH1, UGT1A8, CHI3L1, CHST1, SECTM1, LRRC75A,
SYN1, TNFAIP2, PRR3, GRAMD1C, SMPDL3B, NUP42, CHIC2, ORAI2, TNC, WDR82, TUBB2A, TMEM132A, PTX3, RPL24, RNF44, BATF, RARA, POLR3D, ARHGAP9, TNFRSF10C, TAS2R16, CNN3, GDPD5, SMAP2, PNRC1,
DCAF8, FMN1, OR1B1, PTPRJ, TMEM176A, KLHL6, OR6F1, SCGB1D2, NPEPPS, MCOLN3, DYNLT5, MAPK11, BCLAF1, RELA, UBE2G2, PPP1R15A, TMEM165, PITPNC1, SORCS3, KPNA1, WTAP, MVP, PRSS2, SPOCD1, PRKAG2,
PPP1R18, OR5L2, IL23A, DACT3, CMTR1, CFAP210, RNF20, P3H1, THADA, TMEM158, FES, BDH1, AEBP1, NUDCD1, BEST1, RELB, CXXC1, CPNE8, SRPX, NEK6, NSD3, HRH2, ARFGEF1, PRKCH, AKAP4,
YBX3, MICAL3, CHN2, STK38, SMARCD3, VCX3A, NHS, TMEM267, HAUS7, CA13, HAUS2, DNAJC6, NRIP1, IMPDH1, HAPLN3, YY2, UPK1A, SYNGR1, HGF, FHOD1, IL18BP, TMEM44, AHI1, DIAPH3, ANGPT2,
ARHGAP15, FGF18, SAMSN1, CLEC2B, DMD, CHRNA4, MMGT1, PRC1, ACBD5, TMEM39A, IFITM1, NAMPT, B4GALT5, HNRNPF, RHOC, DNAJB4, CAPN15, PCED1A, PHYH, CCL19, SIRPA, ABCC4, STX12, GPD1L, RCN1,
CSF3R, TBC1D25, LMNB2, KCNH7, DACT1, ZNF875, CDC42SE1, SLAMF1, TYMP, RPS6KA6, ZP2, PEF1, ADAMTS3, SIMC1, ADH4, FMNL1, UQCC4, HNRNPAB, APOL6, ANXA1, FOSL1, KIAA2012, MACROD2, CPA5, DENND1A,
HLA-G, CCL8, TRABD2B, PHIP, HEATR5A, AK4, FJX1, NRP1, PDE11A, STEAP1, ARHGEF17, TRAPPC1, GPR162, STEAP2, SELP, KCNH1, ESYT2, RND1, SHC1, TGM2, TOB1, PNPLA4, CEP192, SLC43A3, DDX10,
PARVG, S100A3, TMEM150B, OR4K13, HTR3B, GNAO1, CHMP3, COL18A1, GPSM3, TIPRL, GMFG, PAK1, RC3H2, SLC2A6, ZNF385A, CSF1, TOMM40L, IL10RA, PNP, SPIDR, ZNG1A, TRIB2, CEP15, BACH2, APOL1,
RAB3IL1, CD302, CYTH1, CTC1, SLFN11, ART3, LIF, LITAF, CNDP2, CD22, ICAM5, SECISBP2, LMNB1, CTU2, STMN3, DSG1, ENY2, SPAG4, GLB1L, NOS3, CCM2, SYCP2, NCOA5, MDFI, CNTROB,
ZNF331, ESR1, PDE4B, HDAC7, LRRC57, MGME1, PLK3, USP32, CARHSP1, LZTS2, MAK16, MYO9B, PEA15, HLF, LIPG, ADAMTS4, LDLRAD3, FAM89A, PIM1, MX2, FAM117A, BAZ1A, CD74, TNFAIP3, RPL4,
CCNB1IP1, ZFAND2B, CEMIP2, RAB11B, PPFIA2, H4C5, SERPINA7, ZNF251, THBD, LDHA, SIGLEC11, LZTS1, ADAM19, ZDHHC14, SCN8A, FSTL3, CARD8, SH2D2A, ZMYND11, ZNF311, PTGIR, LMCD1, CHGA, NFKBIE, P2RY11,
CCDC88B, ZBTB26, HNRNPM, ALB, VCX3B, DLC1, STOM, BMP5, OXR1, TENM2, PLEKHO1, TBC1D32, RAB5B, CEP128, BICD1, SAMD3, SEMA6B, VCAN, CCDC169, TRMT6, YWHAH, NCOA7, GNA15, TBC1D30, RFX1,
SLC2A3, ETV1, SOX30, SHISA5, ODAD2, MAFF, BID, CEACAM1, POMP, EVA1B, SLC22A6, SLC35F5, PDLIM4, TRIM2, TCIRG1, SARS1, CFL2, SH3BGRL2, MARS1, GPR3, ZNF419, SLC30A5, HIF1A, LYPD5, GPR68,
HILPDA, TRIP6, GNB4, NCBP1, HCK, EDEM2, TLL1, RRBP1, MUC16, CYP19A1, TEAD4, CDK2, RPAP3, CASTOR1, BEND7, TMEM187, MAGOHB, ARL6IP5, ULBP3, SSUH2, ALDH1B1, DTX3L, ATP5MC1, SULT2B1, CD37,
CDKN2C, UTP6, NTMT1, THOC6, NASP, OR8B8, ISG20, EMP3, TACSTD2, DOK1, GPR4, BTBD19, TAP2, DPP10, IL12RB1, DOK5, CYP8B1, HLA-F, FAT4, MTHFD2, LYAR, IER5, OR52R1, CYLC1, NFE2,
NUTF2, A4GALT, AEN, CLCN3, SPAG9, DDX5, MLXIP, KRTAP11-1, ARHGEF3, CCDC71L, CNPY1, TRMT1, CGAS, UBN1, SULF2, SH3TC1, ZNF593, ZNF839, PLAUR, CEP57, METRNL, USP50, LCE2B, RRP1, LEMD1,
LILRB2, ADAMTS14, HSPA6, USP9X, NPS, TTC17, PRSS1, PSMB8, CDIP1, NOP58, TNFSF12, UBR3, TNFRSF10B, FRMD8, UBQLN3, C4orf17, IL15, GOLPH3, DAB2, CD40, LTBP1, ZBTB37, IL33, AXDND1, INHBB,
TPM4, NLRP9, ATP8B4, PARP2, CLSTN3, UBE2D1, ATP1A4, OSCAR, UBE2S, PSG8, FADS3, CHRDL2, GTF2H1, SH3RF1, CHSY1, CLEC1A, GJA1, APOL3, TNFSF14, INAFM1, LY96, CELF6, GCH1, RRP12, TINAGL1,
KCNN4, ACTN1, HES4, SPRY1, SLC15A3, MAPK12, FMR1NB, ARHGEF15, CD274, CIMAP1B, ACKR1, FGF7, KLHL24, FAM193B, PLAU, SERPINH1, TNFRSF10D, CCR1, NUBPL, NUCB1, IL33R, GBP2, TMSB10, NRG4, OR5M9,
CRH, UBE2H, MLF1, PGM1, C1orf216, LAIR1, KRT24, NARS2, MAPKAPK5, ERFE, KALRN, VCX2, RAB25, CMSS1, CSPG5, PUS1, RGL1, PGGHG, PAEP, ANGPTL4, ARIH1, GNA14, PXDN, FLI1, CILP2,
TAB2, GYPC, CASP10, ENTR1, PUM3, OSBPL1A, TEAD1, CDAN1, IL32, LYZL6, ZNF383, ACD, CPLX1, IPO4, PRKN, BST2, SRSF12, DPYSL2, TRNT1, ADAM18, MYL6, CSF3, ASRGL1, RGS16, GNL1,
WDR46, ZNF385D, STATH, DYNLT3, TAB1, TRIML2, PRDM10, MEOX2, OXNAD1, DUSP8, ARID5A, IFITM2, ARHGAP17, CSMD3, MYO7A, ARHGAP4, S100A10, H4C8, FBXO41, SSBP4, FLOT1, MBP, SHFL, TTC16, CHEK2,
CDC37, SPART, APTX, S100A14, DOCK9, CBARP, ZRANB2, PLOD3, ARHGDIA, DOCK8, CEP350, S1PR2, TMEM176B, IVNS1ABP, PISD, VMP1
